Gene set: MP_ABNORMAL_INGUINAL_FAT_PAD_MORPHOLOGY
Species: Mus musculus
Database: MSigDB 2026.2.Mm, Mammalian Phenotype Ontology
Description: any structural anomaly of the encapsulated adipose tissue found in the groin
Exact source: MP:0005336

Members (71):
a, Acer1, Adig, Adipoq, Aida, Akr1b7, Arv1, Bscl2, Bub1b, C1ql4, C1qtnf2, Ccny, Cdkn1a, Cdkn1b, Cebpa, Cidec, Cyth3, Ddit4l, Dok1, Drd2, Ehd2, Eif4ebp1, Eif4h, Esr1, Esrra,
Fmo5, G0s2, Gdf15, Ghr, Gng3, Id2, Il1r1, Kbtbd2, Lep, Lgals12, Lipa, Lmna, Lncenc1, Lpin1, Mss51, Mstn, Nos3, Npffr2, Npr3, Npy6r, Pcsk1, Pitpna, Plaat3, Plin1, Plin3,
Pnpla2, Pnrc2, Pomc, Pparg, Prdx5, Ptpn1, Rbl1, Retsat, Rps6kb1, Rxfp4, Samd4, Selenom, Selenov, Serpina3c, Sirt1, Slc30a5, Sprtn, Vcpip1, Wrn, Zeb1, Zfp467
